regulation of spongiotrophoblast cell proliferation
Rattus norvegicus, Gene Ontology annotations

Any process that modulates the rate, frequency or extent of spongiotrophoblast cell proliferation.

Identifier: GO:0060721
Parent terms: is a regulation of cell proliferation involved in embryonic placenta development
Regulates: regulates spongiotrophoblast cell proliferation
Aspect: biological process
Evidence codes: ISO sequence orthology

Genes annotated directly (2):
- Nrk (Nik related kinase): acts upstream of or within, ISO
- Phlda2 (pleckstrin homology-like domain, family A, member 2): acts upstream of or within, ISO
